naltrexone
Homo sapiens, DSigDB

Evidence: approved drug, PubChem bioassay activity

Targets (4):
- CYP2D6 (cytochrome P450 family 2 subfamily D member 6 (gene/pseudogene)): IC50 1.0 uM
- OPRM1 (opioid receptor mu 1): Ki 2e-05 uM; Kd 5.01e-05 uM; Ki 0.00011 uM; Ki 0.0002 uM
- OPRD1 (opioid receptor delta 1): Ki 2e-05 uM; Ki 4e-05 uM; Kd 0.00158 uM; EC50 0.0044 uM
- OPRK1 (opioid receptor kappa 1): Ki 4e-05 uM; Ki 0.00019 uM; Ki 0.00025 uM; Ki 0.0004 uM
